Organism: Rattus norvegicus
Source: Rat Genome Database disease ontology annotations
Evidence codes: ISO sequence orthology

Genes annotated directly (1):
- Lmnb1 (lamin B1): ISO from ClinVar PMID:25741868

Further genes annotated to more specific terms (4):
- Adar (adenosine deaminase, RNA-specific)
- Eif2b5 (eukaryotic translation initiation factor 2B subunit epsilon)
- Htra1 (HtrA serine peptidase 1)
- Notch3 (notch receptor 3)

Disease: adult onset demyelinating leukodystrophy
A leukodystrophy that is characterized by central nervous system demyelination, leading to autonomic dysfunction, ataxia and mild cognitive impairment.
Identifier: DOID:0051015
Synonyms: autosomal dominant adult-onset demyelinating leukodystrophy; autosomal dominant leukodystrophy with autonomic disease
Parent terms: is a leukodystrophy
Child terms with annotated genes: typical adult-onset autosomal dominant demyelinating leukodystrophy (5)
